Organism: Homo sapiens
Source: miEAA, miRTarBase mature

microRNAs (2):
hsa-miR-192-5p, hsa-miR-215-5p

microRNA set: FAAP20
